# HSF1 (heat shock transcription factor 1) (part 1 of 2)

Organism: Homo sapiens
Source: UniBind robust binding sites
Method: ChIP-seq peaks with a well-placed motif match, within 1000 bases of a transcription start site; from most of the collection's experiments

Genes with a site, most supported first (4919):
PWWP3A, CCT4, CCDC117, TRA2B, HSPB1, MORC4, NUDC, CHORDC1, ENSG00000280367, PGAM5, LINC02324, AHSA1, VIPAS39, LINC00304, DEDD2, CCT5, ATPSCKMT, TAF7, ENSG00000288095, HSP90AB1, DNAJB6, NXT2, SHC1, CKS1B, MIR4258,
TSACC, CCT3, CACYBP, LOC105371622, AC092803.4, STIP1, ENSG00000289486, ENSG00000290057, NEAT1, ENSG00000278144, TALAM1, SERPINH1, AP000757.2, HSPA8, AP000926.2, FKBP4, ENSG00000256030, ITFG2-AS1, UBC, MIR5188, USPL1, HMGB1, HSPH1, RBM23, ENSG00000237054,
CDK3, ABHD3, TIMM21, FBXO15, PRKCSH, ODAD3, DNAJB1, MAT2A, PARTICL, HSPE1, HSPD1, HSPE1-MOB4, TPD52L2, ENSG00000290226, SOD1, ENSG00000234509, EIF4A2, AC112907.3, SARAF, AC044849.1, AZIN1, ENSG00000289653, CKS2, MORF4L2, ENSG00000231154,
LRIF1, AL360270.3, HSPA6, PRDX5, TRMT112, FBXL14, PTGES3, RSRC2, KNTC1, PAPOLA, ENSG00000260806, HSP90AA1, EIF5, ENSG00000291313, SERINC4, HYPK, UBFD1, EARS2, AC135782.2, TMEM95, AC026954.3, JMJD6, METTL23, ENGASE, OAZ1,
ENSG00000273734, SPR, NOP58, ENSG00000237945, PDXK, RHBDD3, EWSR1, P4HA2, CDKL3, UBE2B, ENSG00000273345, HSPA9, ME1, ZFAND2A, ZFAND2A-DT, CBX3, HNRNPA2B1, RP9P, DNAJB5, DNAJB5-DT, ACOT7, AL031848.2, IER5, ENSG00000289589, ENSG00000289057,
ENSG00000230555, PCBD1, OLMALINC, ENSG00000289301, BAG3, HIKESHI, SLC35F2, RAB39A, BCO2, ENSG00000255239, CSRP2, AC124784.1, SUGT1, SUGT1-DT, YY1, SNAP23, RORA-AS2, KLHL25, TM2D3, ENSG00000289028, ZNF747, ENSG00000261459, AC144836.1, SENP3, NKIRAS2,
DNAJC7, KAT2A, HEXIM2-AS2, DGKE, C17orf67, PDE6G, SELENOW, FTL, AC026803.2, PTOV1, PTOV1-AS1, CENPA, AHSA2P, GTF3C3, KANSL1L, AC006994.2, SPO11, SLC5A3, MRPS6, ENSG00000272657, PKNOX1, Z82244.1, RANGAP1, LINC02925, ATP2C1,
FXR1, EIF2B5, ENSG00000272721, UBE2D3, ENSG00000246560, HSPA4L, PPID, FAM149A, ENSG00000289152, GPBP1, CCNG1, ENSG00000254186, LOC105377730, ENSG00000289170, ELOVL5, BAG2, ENSG00000226803, SNX3, ENSG00000286562, MRPL18, TCP1, RHBDD2, MUC12-AS1, ACTR3C, LRRC61,
ACER2, AL391834.3, DNAJA1, APTX, UBQLN1, UBQLN1-AS1, PGK1, STAG2, ENSG00000232412, NADK, DMAP1, PRDX1, DMRTB1, JUN, LOC101926907, ENSG00000290013, CRYZ, TYW3, DNAJB4, AC103591.3, KLHL12, HNRNPU, BX323046.1, CASP7, ENSG00000289259,
SENP1, PFKM, STAT6, RAB3IP, RAB3IP-DT, NDUFA12, USP30, DYNLL1, NRAV, N4BP2L2, NAA16, TPT1, ENSG00000170919, AL138963.4, C15orf40, ENSG00000288850, NGRN, ENSG00000275674, NR2F2, NUTF2, CENPT, NUP88, RPAIN, FBXO47, EFCAB13,
ENSG00000263293, WBP2, ENSG00000267530, LOC101928450, TMEM259, RNU6-2, AC005954.1, BST2, BISPR, PNMA8A, ZNF83, LOC122539214, AC144450.1, XPO1, CCT7, SFT2D3, LOC124907995, SNRPB2, AL034428.1, ZNF337, ENSG00000226465, ENSG00000168746, ZMYND8, ENSG00000289848, AL109610.1,
ENSG00000288885, ST13, XPNPEP3, NFKBIZ, CFAP91, ENSG00000285585, NUDT9, CCND3, GSTA5, CGAS, CCT6A, PSPH, ACHE, NEIL2, CLU, TPD52, ENSG00000253669, SLC45A4, PTPA, ENSG00000223546, RPL39, LOC107985694, PARK7, NECAP2, ENSG00000158747,
ZNF436, ZNF436-AS1, Y_RNA, STK40, KLHL27, BCAS2, TMEM79, SMG5, AL139142.1, TSEN15, RBBP5, AC092803.1, LNCATV, FAM107B, RN7SKP39, BMS1, SORBS1, AC136475.3, SYT8, TPP1, AC091564.6, PRMT3, SELENOH, ENSG00000254732, CPSF7,
SDHAF2, ENSG00000256591, SLC3A2, SPINDOC, AP000769.6, ENSG00000290061, MALAT1, BANF1, EIF1AD, PACS1, AP006287.2, AP000911.1, U47924.3, A2ML1, LDHB, ENSG00000285854, AAAS, PLXNC1, TCTN1, RAN, AP5M1, EXOC5, ENSG00000259687, LINC02288, ENSG00000275198,
ENSG00000273674, VPS13C, ENSG00000259251, TPM1, ENSG00000259498, DNAJA4, DNAJA4-DT, ENSG00000260608, TICRR, PAQR4, IL32, ABCA15P, ENSG00000283421, CCDC102A, IST1, LOC101928392, HSBP1, CDH13-AS2, ENSG00000288849, ENSG00000268804, BANP, METTL16, KIF1C, INCA1, SMG8,
SRP68, AC116025.2, ANKRD12, NDUFV2-AS1, LINC01924, JAK3, CAPN12, PRKD2, DHX34, ENSG00000288827, SPHK2, RPL18, GYS1, RUVBL2, PRRG2, NOSIP, MBOAT2, ENSG00000290023, ASXL2, EIF2AK2, EPCAM, SPATS2L, DNAJB2, AC017104.1, TNNC2,
CTSZ, CCT8, IFNGR2, ENSG00000289939, BID, JOSD1, NUP50, NUP50-DT, SETD5, ENSG00000228242, ENSG00000290044, DAZL, MLH1, EPM2AIP1, SACM1L, ENSG00000230530, LINC00877, GBE1, ISY1, ISY1-RAB43, ENSG00000288996, SLC33A1, ENSG00000284952, LOC105374174, ENSG00000285454,
FAM13A, LRP2BP, ANKRD37, OTULIN, OTULIN-DT, NSA2, GFM2, WDR36, AC008572.1, HSPA4, ENSG00000279691, AC113410.4, CAP2, ENSG00000289637, RPL10A, UBR2, GPR6, DSE, TSPYL4, MED23, ENPP3, RAET1K, RNF216P1, LINC01298, VPS28,
KANK1, LOC124902108, WDR38, AL391056.2, CACFD1, NOTCH1, LINC01451, SH3KBP1, PHF8, USP51, ENSG00000288739, ARMCX5-GPRASP2, PSMD10, TPRG1L, AL513320.1, RPL22, DHRS3, ENSG00000288927, CASP9, CD164L2, SYNC, MIR6732, HIVEP3, TTC39A, AC099791.4,
MIR6068, HIPK1, HIPK1-AS1, MCL1, PMVK, AL451085.1, COPA, NCSTN, KLHL20, RGS2, DSTYK, EPRS1, MIA3, LINC01132, ENSG00000289920, PHYH, MRC1, HNRNPF, LOC105378305, CTNNA3, ENSG00000289592, P4HA1, CAMK2G, CPEB3, MARCHF5,
KAZALD1-DT, CFAP43, EDRF1, EDRF1-DT, AL158835.2, AL451069.2, EIF4G2, LOC101928053, HTATIP2, TRAF6, ENSG00000280331, ENSG00000254601, DTX4, ENSG00000279878, EEF1G, ENSG00000289562, ENSG00000289231, AP000769.2, KDM2A, POLD4, MYO7A, CASP1, CWF19L2, CRYAB, TMPRSS4,
PRDM10, PRDM10-DT, KDM5A, CCDC77, LINC00612, A2M-AS1, EPS8, ALG10, CPNE8, ENSG00000257718, RHEBL1, LARP4, ENSG00000144785, CNPY2, AC026124.1, CCT2, MIR3913-1, TAOK3, ANAPC5, ERCC5, TOX4, RAB2B, PRMT5, PRMT5-DT, ACIN1,
ZFHX2, RN7SL2, AL627171.1, ENSG00000282885, BMP4, TOMM20L, SRSF5, ABCD4, LGMN, MIR4710, SRP14, SRP14-DT, MGA, TP53BP1, MAP1A, DTWD1, FAM227B, GABPB1, ENSG00000244879, GABPB1-IT1, ENSG00000245750, PKM, AP3S2, SEMA4B, NPRL3,
AC009041.4, LOC105371062, LINC01569, GSPT1, PRR14, NFATC3, MLKL, AC010536.3, ENSG00000205018, ENSG00000261226, ALOXE3, UNC119, DUSP3, ENSG00000251461, NT5C, ENSG00000279035, FOXJ1, RNF157-AS1, ME2, ZNF516-AS1, PARD6G-AS1, SLC39A3, ENSG00000267001, AC005954.2, DAPK3,
TNFSF14, NR2C2AP, SNRPA, ACTMAP, ZNF227, FOSB, ENSG00000269151, PPP5D1P, ENSG00000269806, DBP, IL4I1, ATF5, NUP62, VRK3, ZNF473, ZNF701, ZNF28, ZNF468, ZNF761, TPM3P9, ZNF581, RPS7, LOC124907726, AGBL5, CCDC121,
GPN1, SOS1, RTN4, ENSG00000233723, NFU1, SNRNP27, LINC01886, DARS1, DARS1-AS1, HAT1, HIBCH, CCL20, CAB39, NDUFA10, DTYMK, ING5, PDCD1, TSPY26P, SACK1D, TP53RK, ENSG00000271784, ENSG00000289895, AL109955.2, APP, APP-DT,
HUNK, DONSON, ENSG00000203416, IGLV11-55, TPST2, ENSG00000226912, PITPNB, TTC28-AS1, ENSG00000277460, MIR3199-2, HMOX1, ACO2, CYB5R3, PARVB, THUMPD3-AS1, RAF1, ENSG00000290072, AZI2, ZCWPW2, ENSG00000283563, TMIE, KIF9, KLHL18, CCDC71, DCAF1,
RPL29, PSMD6, SLC25A26, AC112219.2, CADM2, POLQ, ENSG00000275348, ACTRT3, AC078802.1, LINC02015, ABCC5, SLBP, MXD4, RBM47, LINC02380, MRPL1, ENSG00000284968, LINC02615, MGST2, MARCHF6, MARCHF6-DT, PLK2, LINC01333, SSBP2, LYSMD3,
VDAC1, AC008608.2, ENSG00000280987, SNHG4, MIR3142HG, BOD1, CPEB4, DDX41, CD83, BTN2A3P, HMGN4, ZSCAN31, ENSG00000289467, ENSG00000290051, HSPA1A, HSPA1L, SMIM29, SMIM29-AS1, ZNF76, MTCH1, MYO6, TENT5A, AL591468.2, ADGRG6, PLAGL1,
ENSG00000289045, LOC107986763, MATCAP2, INHBA, CCT6P1, LINC03006, CCT6A2P, ZP3, SRI, ZNF3, TRIM56, PLOD3, ZNHIT1, ORC5, RBM28, RNU7-27P, CYREN, ADCK2, ENSG00000239944, AC004975.2, POFUT3, MTDH, AP002982.2, SLEAR, ZNF706,
ZHX1, ENSG00000280035, LY6K, MPDZ, AL162386.2, HACD4, GOLM1, LOC124902204, MIR548AU, SHOC1, POLE3, C9orf43, ATP6V1G1, LMX1B, LMX1B-DT, EEIG1, PKN3, ZER1, AL161785.2, SURF4, TRAF2, MIR4479, NELFB, RBM3, AC115618.1,
ENSG00000289245, MAGIX, UPRT, ATG4A, FIRRE, HPRT1, CLIC2, ISG15, ARHGEF16, LNCTAM34A, CTNNBIP1, PLOD1, AADACL3, LINC02783, NBPF3, C1QC, ID3, KHDRBS1, TXLNA, PSMB2, EDN2, EIF2B3, ADGRL2, PRKACB, CCN1,
ZNF326, ENSG00000228175, C1orf146, TMED5, CCDC18, MIR137HG, MIR137, MIR2682, AC099670.3, ENSG00000227832, TMEM167B, TMEM167B-DT, AL356488.2, SCARNA2, CELSR2, STRIP1, LOC105378895, ENSG00000273373, DDX20, LOC101928718, LINC02884, RSBN1, AL137856.1, TRIM33, CSDE1,
ENSG00000215864, NBPF25P, BOLA1, ENSG00000203804, ENSG00000289457, LOC107985203, S100A2, SLC39A1, CREB3L4, AL358472.3, RPS27, LENEP, RUSC1, RUSC1-AS1, NES, PEA15, F11R, USP21, AL590714.1, PRDX6, PRDX6-AS1, SOAT1, TOR1AIP1, AL353708.3, CEP350,
AL353708.1, ENSG00000230124, ENSG00000228918, KIF14, ENSG00000286600, ENSG00000289071, SYT14, ACBD3, CDC42BPA, AGT, AL118511.3, ENSG00000288037, ENSG00000236244, LINC01348, ENSG00000229291, AHCTF1, NLRP3, ENSG00000236420, SUV39H2, ENSG00000272853, PTER, TRDMT1, WAC, ENSG00000254635, LOC124902403,
ENSG00000286694, MCU, COMTD1, AL138767.2, LIPK, FRA10AC1, ENTPD1-AS1, RRP12, PGAM1, HIF1AN, NT5C2, TDRD1, ENSG00000279796, PRDX3, EIF3F, ZNF143, ZNF143-AS1, SBF2, PSMA1, ENSG00000256206, CYP2R1, ENSG00000254456, LINC02742, DNAJC24, DCDC1,
PRRG4, C11orf91, PRDM11, ATG13, HARBI1, NR1H3, CTNND1, MRPL16, TMEM132A, ENSG00000256196, WDR74, RNU2-2, TRPT1, FRMD8, ENSG00000278050, ENSG00000279243, MAP3K11, DRAP1, C11orf68, BRMS1, B4GAT1, B4GAT1-DT, AP001885.3, RPS6KB2, IGHMBP2,
MRPL21, FCHSD2, MRPL48, RSF1, AAMDC, INTS4, NDUFC2, NDUFC2-KCTD14, SESN3, CASP4LP, CASP4, FDX1, DLAT, AP003174.1, SIDT2, AP004609.1, ENSG00000254607, JAM3, MIR3649, RPS4XP14, FERRY3, RAD51AP1, ENSG00000256913, COPS7A, AC125494.3,
ENSG00000288814, M6PR, STRAP, SSPN-AS1, LINC00941, FGD4, KIF21A, SLC38A4-AS1, LETMD1, PCBP2, RPS26, AC034102.3, PAN2, BAZ2A, TSFM, AC025576.2, RPSAP52, BEST3, AC073655.3, LINC02453, TMPO, TMPO-AS1, AC089983.2, AC011595.2, VPS29,
RAD9B, ENSG00000278993, SDSL, LOC105370024, HSPB8, RNU4-2, AC026333.3, CDK2AP1, TMED2, ENSG00000247373, DDX55, ZNF891, ZNF10, ENSG00000256825, SERP2, ENSG00000289204, GPR180, ENSG00000234168, TUBGCP3, LAMP1, PARP2, AL355075.4, RPPH1, ZNF219, TMEM253,
TM9SF1, ENSG00000288820, NFKBIA, PNN, PNN-AS1, ENSG00000258537, KTN1, KTN1-AS1, RTN1, SIX1, VTI1B, ZFP36L1, ENSG00000258531, DCAF5, DLST, PGF, POMT2, GSTZ1, ALKBH1, SLIRP, DICER1, DICER1-AS1, MOK, ATP5MJ, RASGRP1,
ENSG00000251161, INO80, DUOXA1, SQOR, MAPK6, LEO1, ALDH1A2, ENSG00000259285, ENSG00000243403, RNU5A-1, MIR4312, ENSG00000259265, TLE3, LOXL1-AS1, UBL7, UBL7-DT, CLK3, AC100835.1, ULK3, MAN2C1, ENSG00000260274, SNX33, CTSH, SNHG21, AC105339.6,
POLG, POLG-DT, TTC23-AS1, CIAO3, ABCA3, ABCA17P, MEFV, ENSG00000288935, ENSG00000260350, CLEC16A, ENSG00000261759, NDUFAB1, ATXN2L, AC145285.3, NFATC2IP, TMEM219, ABCC11, LONP2, CYLD-AS1, LOC388282, CFAP20, ENSG00000260927, EDC4, ENSG00000279815, ENSG00000279123,
ENSG00000261348, ATXN1L, BCAR1, C16orf46, ENSG00000245059, ENSG00000261471, KIAA0513, ENSG00000289551, SNAI3-AS1, TCF25, MED11, AC091153.4, UBB, ENSG00000225442, COPS3, WSB1, MIR4522, TMEM97, AC104564.4, ENSG00000265794, UNC45B, CDK12, KRT36, ENSG00000267658, STAT5B,
SP2, ENSG00000264920, NFE2L1, NFE2L1-DT, PHB1, H1-9P, LOC124904154, ENSG00000290039, RNU6-450P, RPS6KB1, ENSG00000213228, BCAS3, BRIP1, INTS2, DCAF7, ENSG00000288894, PSMC5, FTSJ3, APOH, ENSG00000279917, NOL11, JPT1, SNHG16, AC015802.4, SEPTIN9,
LINC01979, ENSG00000280351, AC110285.5, LINC01254, AC011731.1, AC009835.1, ELP2, SLC39A6, ENSG00000288917, ENSG00000267101, PIAS2, KATNAL2, AC012254.1, MYO5B, ENSG00000267325, PMAIP1, AC090409.1, ENSG00000264699, CNDP2, RNF126, AC004156.1, NDUFS7, UQCR11, ENSG00000267059, LINGO3,
GADD45B, YJU2, ENSG00000280247, MPND, TICAM1, SAFB2, SAFB, LONP1, EIF3G, TMED1, C19orf38, ENSG00000267517, KLF2-DT, GTPBP3, TMEM161A, GATAD2A, ENSG00000267178, AC008738.2, ZNF461, SIRT2, NFKBIB, PAF1, MED29, CIC, PAFAH1B3,
PRR19, ZNF428, ZNF223, CEACAM19, PPP1R13L, SIX5, IRF2BP1, IGFL4, NUCB1, MIR150, SCAF1, NR1H2, C19orf48P, KLK6, AC011483.1, C19orf84, ZNF600, MBOAT7, TSEN34, DNAAF3-AS1, ZNF584, ENSG00000232098, LOC105373352, ITGB1BP1, CPSF3,
ITSN2, SLC30A6, SLC30A6-DT, LRPPRC, ENSG00000288707, ENSG00000239332, FOXN2, LOC105374593, MTIF2, PPP4R3B-DT, PPP4R3B, EFEMP1, LINC03050, PCBP1-AS1, PCYOX1, MCEE, MPHOSPH10, SFXN5, TPRKB, STAMBP, INO80B, INO80B-WBP1, LMAN2L, ACTR1B, TMEM131,
NMS, CREG2, ENSG00000281162, ENSG00000289167, ENSG00000286481, HNMT, SPOPL, ENSG00000228043, ENSG00000279876, MARCHF7, AC009961.1, DYNC1I2, ATF2, MIR933, AC096649.1, AC074286.1, CLK1, CFLAR, AC007879.2, METTL21A, PTH2R, DOCK10, SP110, GPR55, AC012507.3,
UBE2F, CSNK2A1, NOP56, MIR1292, ENSG00000274949, TRMT6, MCM8, ENSG00000286235, LOC128706665, AL049646.1, CFAP61, LINC00237, ENSG00000233492, TTLL9, C20orf203, RALY, RALY-AS1, ERGIC3, CPNE1, RBM12, TOMM34, SLPI, UBE2C, CD40, ARFGEF2,
LINC01524, AC006076.1, PFDN4, AURKA, CSTF1, AL389889.1, ENSG00000130703, MIR4758, AL096828.6, ARFRP1, ZGPAT, ENSG00000273154, SH3BGR, SLX9, LINC01547, SPECC1L, SPECC1L-ADORA2A, SNRPD3, GUCD1, GGT1, AL022324.3, MIR3199-1, ZNRF3-AS1, AC002059.1, RFPL2,
ARFGAP3, PARVG, SKP1P4, LOC101927551, MIR1249, LOC124905134, AL121672.3, ENSG00000182257, ENSG00000241990, CDPF1, TBC1D22A, NCAPH2, OXTR, SEC13, TSEN2, CCDC174, LZTFL1, RAD54L2, SFMBT1, ENSG00000280417, SELENOK, ENSG00000289063, RN7SL418P, GXYLT2, PDZRN3,
ST3GAL6, ENSG00000239445, LINC01990, CIP2A, DZIP3, NAA50, ATP6V1A, AC108693.2, COL6A5, MRPL3, LOC105374114, RAB6B, AC117383.1, COMMD2, SERP1, ERICH6-AS1, MME, PHC3, OPA1, EEF1A1P23, TNK2, CTBP1, LETM1, ADRA2C, PI4K2B,
SEL1L3, RHOH, ENSG00000289761, LOC124900848, NFXL1, OCIAD1, SPMAP2L, MTHFD2L, AC093677.2, LIN54, COPS4, HELQ, MRPS18C, MAPK10, DMP1-AS1, GSTCD, INTS12, JADE1, OTUD4, RXFP1, CPE, ENSG00000198948, GLRA3, ING2, ING2-DT,
AC025183.3, ENSG00000279002, LINC01513, NPR3, PRLR, SLC1A3, NUP155, ENSG00000177738, MOCS2, MOCS2-DT, GPX8, CCNO, LOC105378998, MAST4, PIK3R1, AC116337.3, HOMER1, THBS4, ENSG00000272523, TMEM232, EPB41L4A-AS3, PPIC, ENSG00000249996, AC063976.1, XTBD1,
DDX46, VTRNA1-1, ENSG00000292256, ARAP3, ENSG00000289478, ENSG00000283653, SYNPO, G3BP1, ATOX1, AC025437.4, AC008703.1, ENSG00000253978, SQSTM1, LOC102725231, AL139095.5, ENSG00000289863, E2F3, ENSG00000289981, H3C8, BTN2A2, LOC105374988, ZNF165, AL121944.1, PPP1R18, HSPA1B,
ENSG00000289829, DEF6, BRPF3, ENSG00000246982, OARD1, PEX6, SPATS1, CYP39A1, SLC25A27, PRIM2, SNX14, CCNC, GJA1, ENSG00000226149, HIVEP2, TMEM181, PACRG, PRKN, AL353747.2, LOC102724220, COX19, CARD11, TNRC18, ENSG00000290091, RAC1,
ALG1L5P, OSBPL3, LSM5, ANLN, LINC01449, OGDH, HUS1, UPP1, GTF2IRD1P1, ENSG00000225969, CCL26, RSBN1L, ADAM22, CLDN12, ENSG00000273299, TMBIM7P, PEX1, RBM48, CALCR, ARPC1A, ENSG00000284292, LOC105375421, ZNF394, SLC26A5, ATXN7L1,
ZC3HC1, AC083862.3, IFT56, LUC7L2, FMC1, FMC1-LUC7L2, PARP12, TRBV8-1, TPK1, WDR86, LINC01003, ENSG00000253981, TNFRSF10D, DPYSL2, TRIM35, PTK2B, ENSG00000289853, RPS20, SNORD54, ENSG00000253603, ASPH, MIR4470, GGH, LY96, AC104211.3,
CFAP418, CFAP418-AS1, ENSG00000253477, AC068228.3, SACK1A, ENSG00000253258, CASC8, LOC105375754, PVT1, AC011676.4, GML, AC083841.3, CPSF1, AC233992.3, LINC02851, KDM4C, KLHL9, ENSG00000279489, ENSG00000290538, ENSG00000237557, SMC5, ENSG00000268364, LNCARSR, HNRNPK, LOC105376121,
ENSG00000287750, MIR4290, IARS1, ENSG00000158169, TRMO, AL499604.1, TBC1D2, ENSG00000235901, OR13D1, AL359636.1, AL359636.2, DENND1A, NIBAN2, SLC25A25, AL360268.1, MIR4673, LCN10, MT-ND2, MT-ND1, MT-TL1, MT-TI, MT-TQ, MT-TM, MT-ND3, MT-ND4,
MT-TG, MT-TR, MT-ND4L, MT-ND6, MT-CYB, MT-TE, ENSG00000229083, TMEM47, OGT, XIST, BTK, RPL36A, RPL36A-HNRNPH2, TCEAL9, NKRF, ENSG00000289864, ABCD1, BCAP31, GDI1, ENSG00000272438, AL645608.1, C1orf159, SDF4, B3GALT6, ACAP3,
PUSL1, AURKAIP1, MRPL20, SSU72, SSU72-AS1, MORN1, RER1, PANK4, CEP104, DFFB, LINC01777, Z98259.3, RNF207, ENSG00000226944, NOL9, TAS1R1, DNAJC11, PER3, RPL27P3, LINC02606, PIK3CD-AS1, CENPS, CENPS-CORT, AL139424.1, DFFA,
PEX14, CASZ1, EXOSC10, ENSG00000230337, UBIAD1, DISP3, MAD2L2, RNU6-777P, RPL23AP89, VPS13D, AC254633.1, KAZN, SRARP, ENSG00000237276, AL137802.1, ENSG00000186301, CROCCP2, LOC107985101, LOC105376805, RNU1-2, RCC2, ENSG00000290096, ALDH4A1, MRTO4, EMC1,
PLA2G2C, AL139254.3, EIF4G3, AL031005.2, ECE1-AS1, USP48, CDC42, ENSG00000285752, HNRNPR, GALE, PNRC2, NCMAP, ENSG00000264443, MIR6731, RUNX3, AUNIP, AL033528.2, DHDDS, ENSG00000289452, ARID1A, ENSG00000290006, AL512408.1, SLC9A1, MAP3K6, WASF2,
PPP1R8, ENSG00000286433, MED18, TRNAU1AP, SNHG12, SNORA16A, TAF12, ENSG00000229388, ENSG00000277916, RN7SKP91, PEF1, ENSG00000235790, AC114488.3, ENSG00000254553, ZBTB8B, RBBP4, TSLIG1, S100PBP, YARS1, ENSG00000279179, ZMYM6, ZMYM1, ENSG00000271741, ZMYM4, AGO3,
TRAPPC3, MEAF6, SF3A3, AL390839.2, ENSG00000238063, ZMPSTE24, ENSG00000259943, ZFP69B, ZFP69B-DT, NFYC, ENSG00000272145, P3H1, C1orf50, ENSG00000283580, ZNF691, ZNF691-DT, MED8, SZT2, PTPRF, ST3GAL3, ENSG00000236200, IPO13, ENSG00000288573, RNU5F-1, RNU5D-1,
TOE1, MUTYH, MMACHC, CCDC163, POMGNT1, RAD54L, PDZK1IP1, STIL, ORC1, PRPF38A, NDC1, YIPF1, TCEANC2, TMEM59, MIR4781, LINC02784, ENSG00000233203, ENSG00000260971, ENSG00000237352, ENSG00000238242, USP1, ITGB3BP, EFCAB7, IL12RB2, SERBP1,
LOC100133029, WLS, LINC01361, ENSG00000289881, ZNHIT6, GTF2B, GBP3, GFI1, RPL5, DR1, ENSG00000223745, DNTTIP2, PLPPR5, PLPPR5-AS1, SLC35A3, AC118553.1, ENSG00000283761, TRMT13, SASS6, STXBP3, RBM15, RBM15-AS1, LAMTOR5-AS1, ENSG00000232791, CEPT1,
DRAM2, MOV10, RHOC, DCLRE1B, AP4B1, SEC22B, NBPF26, RNVU1-14, AC245014.3, NBPF20, HJV, RNVU1-6, ENSG00000233396, AC239799.2, RNVU1-2, MIR6077, NBPF9, VPS45, ENSG00000285184, ANP32E, MRPS21, GOLPH3L, SETDB1, PRUNE1, CDC42SE1,
LYSMD1, ENSG00000163156, VPS72, SELENBP1, C2CD4D, THEM4, S100A10, S100A8, S100A14, ILF2, GATAD2B, LOC101928059, ENSG00000289935, ADAR, KCNN3, PYGO2, ENSG00000271380, DAP3, YY1AP1, LAMTOR2, UBQLN4, GLMP, IQGAP3, GPATCH4, AL590666.1,
METTL25B, ISG20L2, RPL27AP2, KLHDC9, AL592295.4, AL592295.5, HSPA7, FCRLB, DUSP12, C1orf226, UAP1, ENSG00000259788, MAEL, ENSG00000272205, ATP1B1, SLC19A2, Z99572.1, GORAB, GORAB-AS1, Z97200.1, VAMP4, METTL13, DNM3, MIR199A2, ENSG00000230630,
SUCO, CENPL, DARS2, ZBTB37, GAS5, AL137796.1, ENSG00000228191, ENSG00000251520, ENSG00000232096, ENSG00000228687, LINC00862, DDX59, DDX59-AS1, RNU6-501P, LGR6, AC104463.1, CHI3L1, LINC01353, LRRN2, CDK18, NUCKS1, RAB7B, IKBKE, RASSF5, DYRK3,
DYRK3-AS1, ENSG00000271680, ENSG00000203709, UTP25, HHAT, RCOR3, DTL, INTS7, ATF3, NSL1, TATDN3, ESRRG, LINC00210, RRP15, ENSG00000228536, CCDC185, RN7SKP49, DEGS1, NVL, PARP1, ENSG00000228525, ARF1, AL353593.3, COG2, ENSG00000223982,
DISC1, LINC01354, ENSG00000288760, ENSG00000282097, AL732292.2, TBCE, LOC124904559, FH, LINC02774, AL590483.1, ZNF692, ZNF692-DT, PGBD2, ENSG00000288922, TASOR2, GDI2, AL596094.1, FBH1, ANKRD16, RBM17, PFKFB3, PFKFB3-AS1, SFMBT2, UPF2, CDC123,
NUDT5, CDNF, HSPA14, MSANTD7, DCLRE1C, MEIG1, FAM171A1, AL590378.1, MIR1915, ABI1, LINC02652, SVIL, ITGB1-DT, ZNF25, ZNF25-DT, ZNF37BP, LINC01518, ZNF32, MARCHF8, ZFAND4, CSTF2T, ENSG00000233805, ENSG00000232115, CDK1, HNRNPH3,
PBLD, SLC25A16, KIFBP, SUPV3L1, TYSND1, PALD1, SGPL1, ENSG00000289738, ASCC1, ANAPC16, DDIT4, DDIT4-AS1, BMS1P4-AGAP5, GLUD1P3, BMS1P4, ENSG00000290737, SEC24C, LOC124902453, POFUT4, ENSG00000279689, ENSG00000223428, ZNF503-AS1, LRMDA, AC010997.2, RPS24,
PPIF, RGR, SHLD2, GLUD1, ATAD1, CFL1P1, PTEN, FAS, KIF20B, AL157400.3, FGFBP3-AS1, KIF11, RBP4, PAWRP1, TCTN3, ENTPD1, ZNF518A, AC021037.1, ENSG00000237169, CNNM1, COX15, CUTC, ENSG00000285932, CHUK, ENSG00000227492,
NDUFB8, ENSG00000255339, SFXN3, PDZD7, BTRC, POLL, DPCD, ARMH3, NFKB2, BORCS7, ENSG00000270316, AL358790.1, TAF5, SORCS1, SMC3, MIR548E, ZDHHC6, VTI1A, RPS15AP30, NHLRC2, DCLRE1A, ATRNL1, CCDC172, CACUL1, EIF3A,
ENSG00000289126, MCMBP, WDR11, WDR11-DT, AC009988.1, ATE1, ENSG00000226864, NSMCE4A, TACC2, DMBT1L1, C10orf88, IKZF5, ACADSB, BUB3, EEF1AKMT2, ENSG00000258539, INPP5A, ENSG00000224758, CALY, BET1L, RIC8A, SIRT3, PSMD13, HRAS, PHRF1,
RPLP2, POLR2L, TSPAN4, TSSC4, CARS1, AC108448.3, MRGPRE, RHOG, RRM1, CAVIN3, LOC101927825, DNHD1, RRP8, ILK, AC091564.2, TAF10, TMEM9B, ENSG00000254860, SBF2-AS1, LYVE1, AC009806.1, C11orf58, SAAL1, ENSG00000255254, HPS5,
GTF2H1, UEVLD, SPTY2D1, NAV2-AS5, ARL14EP, ARL14EP-DT, WT1-AS, WT1, ENSG00000273677, ENSG00000278045, ENSG00000278822, HIPK3, CAPRIN1, LOC101929918, ALKBH3, ENSG00000246250, CRY2, PHF21A, MIR5582, LRP4, CSTPP1, ARFGAP2, ACP2, MADD, KBTBD4,
NDUFS3, CNOT12, AP000781.1, SSRP1, SLC43A3, ZDHHC5, LPXN, ZFP91, ENSG00000255073, OSBP, ENSG00000255139, ZP1, TMEM109, TKFC, DDB1, TMEM138, CYB561A3, DAGLA, SCGB1A1, MIR6747, ROM1, EML3, UQCC3, UBXN1, NXF1,
STX5, STX5-DT, COX8A, ENSG00000256100, ENSG00000288852, FKBP2, LOC114841035, CCDC88B, LOC102723878, EHD1, PPP2R5B, VPS51, ZNHIT2, AP003068.3, ENSG00000278952, CAPN1, CAPN1-AS1, ENSG00000275948, MIR612, ENSG00000289883, PCNX3, SIPA1, RELA, RELA-DT, CFL1,
MUS81, SART1, SF3B2, KLC2, LOC124902694, AP001107.5, LOC124900311, MRPL11, ENSG00000254596, CCS, CCDC87, RBM14, RBM14-RBM4, RBM4, RBM4B, TOP6BL, SPTBN2, AP001885.2, TMEM134, AIP, NDUFV1, NDUFV1-DT, ALG1L8P, ENSG00000254447, C11orf24,
LOC105369363, ENSG00000259854, SHANK2, NUMA1-AS1, NUMA1, LRRC51, LRTOMT, CLPB, ATG16L2, ENSG00000285693, FAM168A, AP003717.1, PPME1, POLD3, RNF169, KCTD14, PRCP, DDIAS, ANKRD42, ANKRD42-DT, DLG2, TMEM126B, ENSG00000254479, TMEM135, MED17,
FAM76B, CEP57, ENSG00000254555, BIRC2, ENSG00000288833, CUL5, AP003307.1, ACAT1, AP002433.1, PPP2R1B, HSPB2, HSPB2-C11orf52, PIH1D2, NKAPD1, TTC12, TTC12-DT, ENSG00000235910, TAGLN, PCSK7, RNF214, IL10RA, AP001267.2, IFT46, DDX6, AP004609.3,
CENATAC, HYOU1, NLRX1, CBL, USP2-AS1, ENSG00000289553, RNU6-592P, JHY, GRAMD1B, CHEK1, ENSG00000288907, HYLS1, DDX25, PUS3, ETS1, MIR6090, SNX19, B3GAT1-DT, RAD52, WNT5B, ITFG2, ENSG00000258325, FOXM1, RHNO1, TULP3,
AC005865.2, ENSG00000291189, PARP11, TIGAR, ENSG00000272921, GALNT8, GAU1, TNFRSF1A, C12orf57, RNU7-1, U47924.2, EMG1, PHB2, ENSG00000290146, LPCAT3, C1RL, C1RL-AS1, ENSG00000246115, KLRB1, CLEC2B, MANSC1, RPL37AP9, EMP1, LINC01559, CMAS,
C12orf71, ENSG00000256056, ENSG00000257599, ENSG00000226472, ENSG00000290531, SINHCAF, LINC02387, AMN1, AMN1-AS1, BICD1, BICD1-AS1, ENSG00000274293, ALG10B, CNTN1, PPHLN1, ZCRB1, PUS7L, IRAK4, HDAC7, CCNT1, DRC2, RPL32P27, KMT2D, TUBA1B, ENSG00000258017,
BCDIN3D, RACGAP1, TFCP2, TAMALIN, ATG101, OR7E47P, KRT6A, KRT5, KRT8, EIF4B, ATF7, ATF7-NPFF, BLOC1S1, ENSG00000258311, CD63, CD63-AS1, IKZF4, ERBB3, PA2G4, ZC3H10, SMARCC2, AC073896.4, STAT2, NACA, SHMT2,
AC137834.2, INHBE, LOC124902947, ARHGAP9, MARS1, B4GALNT1, LOC101927608, GIHCG, MIRLET7I, LINC01465, MIRLET7IHG, AC048341.2, RXYLT1, TMBIM4, ENSG00000228144, AC127894.1, RPS26P45, FRS2, FAABTP, PPP1R12A, PPP1R12A-AS1, ZC3H11D, RLIG1, TMTC3, CEP290,
MRPL42, SOCS2, SOCS2-AS1, CRADD, VEZT, FGD6, METAP2, AMDHD1, CCDC38, DRAM1, CHST11, C12orf75, TCP11L2, POLR3B, TMEM263, TMEM263-DT, AC007540.1, PRDM4, ACACB, IFT81, GPN3, FAM216A, PPTC7, PPP1CC, PHETA1,
LINC02356, ATXN2, MAPKAPK5, MAPKAPK5-AS1, ENSG00000292259, NAA25, OAS1, DDX54, RITA1, MED13L, MAP1LC3B2, SUDS3, LOC124903031, RAB35, RAB35-AS1, RPLP0, PXN-AS1, RNU4-1, SIRT4, AC069234.5, RNF34, TMEM120B, PSMD9, ENSG00000256950, AC069503.4,
ZCCHC8, AC127002.2, DENR, ABCB9, ARL6IP4, SBNO1, SBNO1-AS1, MIR8072, KMT5A, SNRNP35, AC145423.3, AC068790.3, ENSG00000279334, SCARB1, SLC15A4, ENSG00000256151, ANKLE2, GOLGA3, ZNF605, LOC124903064, ZNF84, ZNF84-DT, ZNF268, ZMYM5, AL355001.2,
ENSG00000279065, SAP18, LOC124900339, SKA3, MRPL57, MICU2, SHISA2, CDK8, ENSG00000232117, STARD13, ALG5, PROSER1, NHLRC3, ENSG00000215483, RN7SKP2, KBTBD7, VWA8, VWA8-AS1, ENSG00000226519, SMIM2-AS1, LOC105370185, GTF2F2, CPB2, CYSLTR2, PHF11,
RNASEH2B, DHRS12, ENSG00000231856, ENSG00000250299, ENSG00000273784, MIR548X2, ENSG00000223880, COMMD6, CLN5, ENSG00000283208, TGDS, TM9SF2, ENSG00000203441, FGF14-IT1, FGF14-AS2, TEX30, EFNB2, ABHD13, LIG4, ING1, LINC00567, AL139384.2, CHAMP1, TTC5, AL356019.1,
ENSG00000238344, PIP4P1, PNP, ENSG00000259060, METTL17, CHD8, TRAJ21, ENSG00000259003, ENSG00000259054, MRPL52, PSMB5, HOMEZ, ENSG00000270433, PABPN1, THTPA, AL135999.3, NRL, MDP1, ENSG00000260669, NFATC4, LINC00645, G2E3, SCFD1, HEATR5A, HEATR5A-DT
